Organism: Homo sapiens
Source: Harmonizome dataset Reactome Pathways 2024
Set type: pathway
Association: protein-pathway associations from curated pathways
Measurement: association by literature curation

Genes (75):
- ANAPC2 (anaphase promoting complex subunit 2)
- PSMD8 (proteasome 26S subunit, non-ATPase 8)
- PSMA3 (proteasome 20S subunit alpha 3)
- UBE2C (ubiquitin conjugating enzyme E2 C)
- ANAPC7 (anaphase promoting complex subunit 7)
- FZR1 (fizzy and cell division cycle 20 related 1)
- PSMD11 (proteasome 26S subunit, non-ATPase 11)
- PSMD1 (proteasome 26S subunit, non-ATPase 1)
- PSMB5 (proteasome 20S subunit beta 5)
- UBE2E1 (ubiquitin conjugating enzyme E2 E1)
- CDK1 (cyclin dependent kinase 1)
- CCNB1 (cyclin B1)
- PSMB7 (proteasome 20S subunit beta 7)
- PSMD2 (proteasome 26S subunit ubiquitin receptor, non-ATPase 2)
- PSMD6 (proteasome 26S subunit, non-ATPase 6)
- PSMB1 (proteasome 20S subunit beta 1)
- PSMC2 (proteasome 26S subunit, ATPase 2)
- CDC23 (cell division cycle 23)
- MAD2L1 (mitotic arrest deficient 2 like 1)
- PSMD3 (proteasome 26S subunit, non-ATPase 3)
- PSMA4 (proteasome 20S subunit alpha 4)
- UBA52 (ubiquitin A-52 residue ribosomal protein fusion product 1)
- UBE2D1 (ubiquitin conjugating enzyme E2 D1)
- PSMD12 (proteasome 26S subunit, non-ATPase 12)
- PSMB3 (proteasome 20S subunit beta 3)
- SKP2 (S-phase kinase associated protein 2)
- PSMD7 (proteasome 26S subunit, non-ATPase 7)
- ANAPC16 (anaphase promoting complex subunit 16)
- PSMC4 (proteasome 26S subunit, ATPase 4)
- ANAPC15 (anaphase promoting complex subunit 15)
- CDK2 (cyclin dependent kinase 2)
- PSMA5 (proteasome 20S subunit alpha 5)
- PSMA1 (proteasome 20S subunit alpha 1)
- ANAPC10 (anaphase promoting complex subunit 10)
- PSMC1 (proteasome 26S subunit, ATPase 1)
- PSMB4 (proteasome 20S subunit beta 4)
- BUB1B (BUB1 mitotic checkpoint serine/threonine kinase B)
- PSMB2 (proteasome 20S subunit beta 2)
- CDC26 (cell division cycle 26)
- BUB3 (BUB3 mitotic checkpoint protein)
- SKP1 (S-phase kinase associated protein 1)
- CDC14A (cell division cycle 14A)
- PSMD14 (proteasome 26S subunit, non-ATPase 14)
- ANAPC1 (anaphase promoting complex subunit 1)
- NEK2 (NIMA related kinase 2)
- SEM1 (SEM1 26S proteasome subunit)
- PSMC3 (proteasome 26S subunit, ATPase 3)
- PSMB6 (proteasome 20S subunit beta 6)
- AURKA (aurora kinase A)
- PSMA7 (proteasome 20S subunit alpha 7)
- FBXO5 (F-box protein 5)
- UBC (ubiquitin C)
- CUL1 (cullin 1)
- ADRM1 (ADRM1 26S proteasome ubiquitin receptor)
- AURKB (aurora kinase B)
- CDC27 (cell division cycle 27)
- CDC20 (cell division cycle 20)
- BTRC (beta-transducin repeat containing E3 ubiquitin protein ligase)
- UBB (ubiquitin B)
- ANAPC11 (anaphase promoting complex subunit 11)
- RB1 (RB transcriptional corepressor 1)
- PSMA2 (proteasome 20S subunit alpha 2)
- ANAPC4 (anaphase promoting complex subunit 4)
- RPS27A (ribosomal protein S27a)
- PSMC5 (proteasome 26S subunit, ATPase 5)
- PSMA6 (proteasome 20S subunit alpha 6)
- PLK1 (polo like kinase 1)
- PSMC6 (proteasome 26S subunit, ATPase 6)
- PTTG1 (PTTG1 regulator of sister chromatid separation, securin)
- PSMD13 (proteasome 26S subunit, non-ATPase 13)
- CCNA2 (cyclin A2)
- UBE2S (ubiquitin conjugating enzyme E2 S)
- CCNA1 (cyclin A1)
- ANAPC5 (anaphase promoting complex subunit 5)
- CDC16 (cell division cycle 16)

Gene list: APC/C-mediated degradation of cell cycle proteins
Link: https://reactome.org/PathwayBrowser/#/R-HSA-174143
